Organism: Homo sapiens
Source: Harmonizome dataset CCLE Cell Line Gene CNV Profiles
Set type: cell line
Association: gene-cell line associations by copy number variation of gene across cell lines
Measurement: copy number variation by microarray

High copy number (1401):
P2RY10, ITM2A, LPAR4, ADGRF2P, MIR4328, XPR1, GPR174, MAGEB18, POLA1, RTL3, MAGEB6, ARX, SPATA31A6, ZCCHC18, LOC286437, FAM199X, ESX1, TEX13A, TCEAL3, TCEAL1, TCEAL4, BEX2, BEX3, TMEM31, TCEAL9,
RAB40A, TCEAL7, TCEAL5, TCEAL8, PLP1, GLRA4, MORF4L2-AS1, RAB9B, MORF4L2, MIR4490, MME, LOC100507537, DNAH11, CT45A5, HMGN5, MIR548M, TENT5D, TBX22, CNTNAP3B, SLC25A53, BRWD3, NRK, H2BW2, MIR192, MIR194-2,
DPP10-AS1, SMCO4, MED17, ARHGEF26, DHX36, ARHGEF26-AS1, GPR149, SRSF8, KDM4D, CWC15, KDM4E, RADX, PWWP3B, MTNR1B, PLAAT5, PLAAT2, LGALS12, PLAAT4, MTMR2, CEP57, FAM76B, PLCH1, MISO1, PYGM, SF1,
MEN1, MAP4K2, SH3BGRL, CDC42BPG, MIR1260B, JRKL, CCDC82, JRKL-AS1, TMSB15B, ENDOD1, IZUMO1R, HEPHL1, SESN3, GPHA2, PPP2R5B, EHD1, ATG2A, LOC100499194, MIR4782, ACTR3, SLC35F5, LINC01191, SNORA8, SNORA1, SNORA32,
SNORA18, MIR1304, SNORA40, TAF1D, CEP295, BKGD, SCARNA9, SNORA25, SNORD6, SNORD5, VSTM5, PRB4, DDX18, CCDC93, UBTFL1, NOX4, NAALAD2, CHORDC1, SLC36A4, TRIM64B, PIWIL4, C11orf97, FUT4, AMOTL1, RNF128,
TBC1D8B, GPR83, MAJIN, NAALADL1, SNX15, ARL2-SNX15, SAC3D1, ARL2, BATF2, TM7SF2, MRPL49, ZNHIT2, SYVN1, FAU, CDCA5, VPS51, ZFPL1, CATSPERH, CAPN1, SPDYC, SLC22A20P, FAM138B, FOXD4L1, TGIF2LX, TYR,
ATL3, PLAAT3, DEUP1, ANKRD49, MRE11, IL1RAPL2, H2BW1, EED, CCDC83, PICALM, CREBZF, TMEM126A, TMEM126B, CCDC89, FOLH1B, TRIM77, TRIM49C, SERPINA7, B3GALNT1, ARL14, TRIM59, MFSD1, MIR3919, RARRES1, GFM1,
LXN, IQCJ, SHOX2, ZNG1B, RSRC1, SLC33A1, GMPS, WASH2P, DDX11L2, MIR4300, FAM181B, PRCP, MAML2, PANX1, MUC4, KPNA4, SCARNA7, C3orf80, IFT80, MIR15B, MIR16-2, SMC4, IL12A, FAT3, CPXCR1,
RABL2A, PAX8, SIPA1, MIR4489, RELA, MIR4690, PCNX3, ZNRD2, ZNRD2-DT, FAM89B, FLJ45079, KCNK7, MAP3K11, EHBP1L1, HIKESHI, PPM1L, TMEM135, MIR548AL, RNASEH2C, KAT5, SNX32, MUS81, CFL1, CST6, BANF1,
EIF1AD, CATSPER1, CTSW, EFEMP2, CCDC85B, FIBP, OVOL1, FOSL1, C11orf68, DRAP1, OTOL1, SPTSSB, CCDC81, FZD4, LOC100506368, OR7E2P, PRSS23, MLF1, SLC66A1LP, PTX3, SOCS3, KCNAB1-AS2, SSR3, KCNAB1-AS1, SYNGR2,
TK1, AFMID, IL40, BIRC5, TMEM235, TMC6, TMC8, KCNAB1, RAB38, TIPARP-AS1, TIPARP, RAB30-DT, DDIAS, SNORA70E, PCF11, ANKRD42, CCDC90B, PA2G4P4, LINC00886, TNRC6C, GRM5, PGS1, VEPH1, GRM5-AS1, NMD3,
CES1P1, SCHIP1, IQCJ-SCHIP1, FAM133A, NAP1L3, KLHL4, SLC22A9, NEAT1, MIR612, FRMD8, SLC25A45, TIGD3, LTBP3, SCYL1, MALAT1, DPF2, POLA2, CTSC, SYTL2, AP5B1, SART1, TSGA10IP, GAL3ST3, SF3B2, RIN1,
B3GNT1, BRMS1, SLC29A2, CCNL1, CD248, LINC00881, LINC00880, LEKR1, ST6GALNAC1, MIR139, PDE2A, RAB30, CALN1, CDC42EP2, DNAH17, ENGASE, LGALS3BP, CANT1, C1QTNF1-AS1, C1QTNF1, KLC2, RAB1B, MXRA7, ARAP1, STARD10,
MIR4692, ATG16L2, FCGBP, TIMP2, CEP295NL, SCARNA23, CYLC1, RPS6KA6, RAD51B, MIR708, MIR5579, UGT2B7, NPAS4, MRPL11, ME3, UGT2B11, HDX, YIF1A, CNIH2, PACS1, TMEM151A, USP36, CHM, TAF7L, CENPI,
TIMM8A, DRP2, CSTF2, POU3F4, RPA4, PCYT1B, UGT2B4, UGT2A2, UGT2A1, SULT1B1, ACTN3, CCDC87, CTSF, ZDHHC24, BBS1, FOLR3, FOLR1, PHOX2A, INPPL1, FOLR2, LAMTOR1, ANAPC15, COA4, MRPL48, PAAF1,
PLEKHB1, LIPT2, KCNE3, MIR4696, DNAJB13, POLD3, RNF169, NOX1, ARMCX6, ARMCX1, SYTL4, TNMD, HNRNPH2, SRPX2, GLA, LOC643486, XRRA1, SUPT20HL1, PDK3, ZFX-AS1, EIF2S3, UTP3, JCHAIN, ENAM, AMBN,
KIF26A, ASPG, MIR203A, MIR203B, RD3L, ATP5MJ, PPP1R13B-DT, TDRD9, CYTH1, CLPB, RBM4B, SPTBN2, LGALS4, PELI3, DPP3, P2RY6, P2RY2, RELT, LGALS7, CAPN12, LGALS7B, LINC02914, PABPC5, RAB6A, LRTOMT,
MIR3165, PPME1, UCP2, CHRDL2, SNORA79, NEU3, ARHGAP42, SPCS2, LYPD1, MIR548AN, BEX5, RPL36A-HNRNPH2, ARMCX5, ARMCX4, ARMCX3, ARMCX2, TMSB15A, NXF4, NXF5, GPRASP2, GPRASP1, TCEAL2, BTK, ZMAT1, RPL36A,
ARMCX5-GPRASP2, TSPAN6, GPRASP3, TCEAL6, SUPT20HL2, ZFX, CCDC74A, COX18, LINC03124, CDRT15P3, MIR3659, CXCL8, LOC728040, AFM, SEL1L, OR10G2, TPBGL, GTF2A1, EMSY, EVL, DEGS2, CHGA, GOLGA5, LGMN, LYSET,
MOAP1, ZNF839, AMN, ZFYVE21, XRCC3, PLEKHG2, RPS16, ITPK1-AS1, PPP1R13B, DAD1, MOK, WDR20, LOC283214, TRMT61A, CKB, FAM168A, BAG5, RCE1, TOP6BL, LRFN4, RBM14, CCS, RBM14-RBM4, RBM4, HNRNPL,
ECH1, RINL, GRSF1, GON7, DCK, UBR7, SYNE3, ACTN4, MMP13, GLRX5, SCARNA13, SNHG10, MMP3, MMP1, MMP10, MMP12, WTAPP1, BEGAIN, WDR25, COX8C, SLC25A47, WARS1, SLC25A29, MIR345, YY1,
BTBD7, CDC42BPB, TRAF3, TCL6, TCL1B, TCL1A, KLC1, EIF5, SNORA28, RNF121, IL18BP, TUNAR, NUMA1, XRCC6P5, UCP3, MIR4709, NPC2, ISCA2, SYNDIG1L, ABCD4, VRTN, PGM2L1, LINC01550, VSX2, PROX2,
RPS6KL1, DLST, CEP128, COA8, AFP, ALB, FCF1, AREL1, VRK1, GSC, PGF, LINC00605, ZC2HC1C, EIF2B2, MLH3, TNFAIP2, EXOC3L4, LINC00523, DLK1, SNORD113-1, MEG8, SNORD113-2, MIR1185-2, MIR376A2, MIR376A1,
MIR1193, MIR1197, MIR376C, MIR376B, MIR379, SNORD114-31, SNORD114-30, SNORD114-20, SNORD114-1, SNORD114-6, SNORD114-5, SNORD114-4, MIR494, MIR337, MIR136, MIR665, MIR889, MIR411, SNORD114-14, MIR539, MIR493, MIR495, MIR300, MIR381, MIR380,
MIR323A, MIR2392, MIR654, MIR543, MIR758, MIR1185-1, MIR487B, SNORD114-22, SNORD114-23, SNORD114-21, SNORD114-26, SNORD114-27, SNORD114-24, SNORD114-25, SNORD114-28, SNORD114-29, MIR299, MIR433, MIR432, MIR431, SNORD113-9, SNORD113-4, SNORD113-5, SNORD113-6, SNORD113-7,
RTL1, MIR329-2, MIR329-1, SNORD114-8, MIR127, SNORD114-9, SNORD114-3, SNORD114-2, SNORD114-7, SNORD114-19, SNORD114-18, SNORD114-13, SNORD114-12, SNORD114-11, SNORD114-10, SNORD114-17, SNORD114-16, SNORD114-15, GSKIP, MIR770, MEG3, MIR409, MIR485, MIR154, MIR134,
MIR410, MIR668, MIR369, MIR541, MIR412, MIR496, MIR382, MIR323B, MIR656, MIR655, MEG9, MIR487A, MIR377, MIR3920, ATG2B, DACH2, C14orf132, BDKRB2, TRPC6, BDKRB1, SETD3, CCDC85C, PCDH11X, BEX1, LINC00630,
RAB40AL, PCDH19, XKRX, CCNK, RAB6D, LINC01120, OR4E2, ANKRD17, UBE2DNL, POF1B, ZNF711, TENM4, LRRC32, ARRB1, MIR326, FHL3, UTP11, POU3F1, SF3A3, FOXN3, ABHD4, NDUFB1, CPSF2, ATXN3, NXF3,
LTBP2, WNT11, ANGPTL5, RASSF6, DICER1, MIR3173, LOC100129216, CINP, SLC24A4, ARL13A, OR10G3, SALL2, MARK3, HSP90AA1, MIR1247, DIO3, DIO3OS, RIN3, DCUN1D5, ITPK1, ANKRD9, SERPINH1, MIR4309, MOGAT2, DICER1-AS1,
MAP6, RCOR1, TECPR2, SYT12, ERCC3, CYP27C1, MAP3K2, PROC, MIR4783, IWS1, HS6ST1, HHIPL1, SIRT2, MOB1B, THAP12, ARHGEF17, PRIMA1, CFC1, DIO2, PAPOLA, DIO2-AS1, AK7, C2CD3, YLPM1, OR2AT4,
SLC25A35, RANGRF, ACP7, FBXO27, NFKBIB, CCER2, FBXO17, MRPS12, SARS2, SERPINA3, SERPINA4, SERPINA5, SERPINA13P, ACYP1, FOXN3-AS1, FOXN3-AS2, MMP8, TRMT2B, LINC01148, FAM168B, PLEKHB2, ARHGEF4, GPR148, AMER3, LINC00324,
ERG28, NARS2, AURKB, SPATA7, KCNK10, CLBA1, CDCA4, SERPINA11, TTC8, SLCO2B1, GPR65, HISLA, STON2, PFAS, CTC1, DEFB108B, FAM86C1P, CNTN5, METTL3, LINC00239, CLMN, MIR4530, ZFP36, MED29, PAF1,
SAMD4B, CNTROB, PPP2R5C, GDPD5, TRAPPC1, C11orf86, SPDYE4, CCDC42, UGGT1, GYPC, ALOX12B, MIR4314, GSTZ1, LIMS2, GPR17, MYO7B, NOXRED1, ZDHHC22, CIPC, SFT2D3, TMED8, IRF2BPL, ALOX15B, GUCY2D, FCHSD2,
ESRRB, SLIRP, SLIRP-OT1, LRRC74A, ANGEL1, ALKBH1, VASH1, HES7, VIPAS39, ADCK1, AHSA1, ISM2, VAMP2, MIR4710, PER1, MUC20, NUDT14, SERPINA6, PPP4R4, SERPINA10, FAM181A, IFI27L2, FAM181A-AS1, IFI27, IFI27L1,
DDX24, OTUB2, CCDC197, ASB2, RPGRIP1, RAB2B, TOX4, SNORD8, GPR132, SUPT16H, SNORD9, CHD8, ALOXE3, TSKU, GUCY2EP, SYCN, NCCRP1, PAK4, CYP46A1, IFNL3, TGFB3, GPATCH2L, IFT43, BATF, TMEM107,
MMP27, BORCS6, MIR4521, PLD4, AHNAK2, ZNF536, UVRAG, LOC440910, POTEE, ARHGEF15, SERPINA1, APOOL, FLVCR2, PGR, SATL1, SNORD15B, SNORD15A, KLHL35, RPS3, ZC3H14, TTLL5, SERPINA12, CEP170B, IFNL2, CATSPERB,
TRIP11, EML1, CDH8, BTBD6, LOC401010, GMFG, LRFN1, MYO7A, NEK9, VESTAR, INF2, ADSS1, ZBTB42, AKT1, SIVA1, GDPD4, CAPN5, OMP, B3GNT6, LINC00221, CEP126, FLRT2, LOC100133315, RNF222, RPL26,
LOC100128288, KRABD2, KCNAB3, SCARNA21, CHD3, LOC284023, SAP130, POLR2D, AMMECR1L, LINC00641, WDR33, DGAT2, TMEM88, KDM6B, NAA38, CYB5D1, RHOD, PC, MFSD6L, P4HA3, SAMD15, POMT2, MIR1260A, NGB, JAG2,
TMEM63C, SPTLC2, C14orf180, TMEM179, MIR4784, LOC150776, SNORD10, SNORA67, SNORA48, EIF4A1, SENP3-EIF4A1, MPDU1, CD68, SOX15, SENP3, TNFSF13, SERPINA9, MMP7, MYH10, JDP2, ATP1B2, PPP4R3A, EFCAB11, FAM86C2P, TMEM123,
BIRC2, BIRC3, CYP4F30P, TC2N, FBLN5, PTPN21, IFNL1, BEX4, EML5, FOS, LINC01220, GALC, TMED10, CDH11, PIK3R6, NDEL1, PACS2, CRIP1, CRIP2, TEDC1, WRAP53, MTA1, OR5AU1, HNRNPC, ACER3,
RPL29P2, KRTAP9-8, TMEM253, ZNF219, AQP11, CLNS1A, RAB6C, LOC389033, RAB6C-AS1, SNW1, UNC79, LINC00922, BRF1, TDP1, SAT2, MMP20, TNFSF12, TNFSF12-TNFSF13, FXR2, NLGN2, SPEM2, SPEM1, SHBG, SLC35G6, POLR2A,
CHRNB1, ZBTB4, TMEM102, FGF11, GPR68, CFAP300, TMEM35A, OR4K13, YAP1, CCDC88C, PSMC1, PIK3R5, INSIG2, PLSCR3, DHRS7C, TMEM256-PLSCR3, CFAP52, TMEM256, TEX22, TNK1, PAK1, NRDE2, MIR548W, NTN1, USP35,
EFNB3, KRTAP9-3, AAMDC, RSF1, RNASE7, RNASE8, ARHGEF40, SLC2A4, TPPP2, NDRG2, GPS2, EIF5A, NEURL4, ACAP1, YBX2, RNASE13, NUDT8, NRXN3, RNASE1, OR6S1, RPS6KA5, PCNA, PCNA-AS1, TMEM230, LOC643406,
LINC00658, GAB2, LINC00654, DGLUCY, SNORA11B, UNC93B1, ALOX15P1, C17orf100, MIR4520-1, MIR4520-2, SLC13A5, KCNK13, RCVRN, CCDC74B, MED15P9, DYNC1H1, FBXO39, GLP2R, XAF1, LINC00642, TXNDC17, USP43, MED31, SLC39A2, METTL17,
LOC100129345, OR4K17, RNASE2, THRSP, ALG8, NDUFC2-KCTD14, NDUFC2, KCTD14, KCTD21, SMPD4, MZT2B, TUBA3E, SSH3, ANKRD13D, GRK2, DNAH2, INTS4, FAR2P2, ACADVL, MIR324, ELP5, PHF23, DVL2, CTDNEP1, GABARAP,
CLDN7, TBX10, ACY3, ALDH3B2, RNASE6, EDDM3B, ANG, EDDM3A, PROKR2, ALDH3B1, TCIRG1, MIR4691, NDUFS8, OR4K14, KIAA0753, TMEM121, OR4L1, KMT5B, TFCP2L1, BMP2, MARCO, DBI, C2orf76, C1QL2, EN1,
TMEM185B, EPB41L5, ALOX12P2, LINC01101, STEAP3, INHBB, RALB, TEKT1, GPCPD1, C11orf24, TP53, POLD4, KDM2A, CHGB, LRRN4, TRMT6, PIMREG, FERMT1, CRLS1, PTPN18, MCM8, IMP4, VMA22, AIPL1, CARNS1,
PPP1CA, TBC1D10C, DLG4, PITPNM3, MZT2A, TSHR, ASGR1, RNASE9, RPPH1, PARP2, RNASE12, SHLD1, RNASE11, OR4N5, CDS2, OR4K15, RNU4ATAC, CALM1, CLASP1, OR11G2, STX8, TMEM37, SCTR, SLC16A11, CLEC10A,
SNTG1, LRP5, CLCF1, LOC100130987, GPR152, RPS6KB2, PTPRCAP, CORO1B, RAD9A, DOC2GP, RNASE10, PNP, CHKA, DERL2, SNORD126, TTC5, CCNB1IP1, C1QBP, TTC7B, GAS7, KRTAP5-8, KRTAP5-7, MIR3680-1, MIR3680-2, LOC339166,
CFAP221, TMEM177, PTPN4, BACC1, BCL6B, MIR497, RNASEK, MIR195, SLC16A13, ALOX12, LOC100506713, RNASEK-C17orf49, MIR497HG, ASGR2, GLI2, OR1G1, WSCD1, CDK2AP2, CABP2, AIP, PITPNM1, TMEM134, CABP4, NDUFV1, GSTP1,
PIP4P1, APEX1, KLHL33, OSGEP, MIS12, LOC728392, RPAIN, TEP1, KCTD11, TMEM95, NUP88, NADSYN1, RNASE4, KRTAP5-10, KRTAP5-11, KRTAP5-9, OR11H4, OR11H6, ADAM6, TSN, NIFK-AS1, NIFK, OR1A2, OR1D5, ZNF594,
SLC52A1, BLVRB, NLRP1, SCIMP, LOC100130950, DHCR7, USP6, MIR1253, ZNF232, ZFP3, FLJ42102, OR1D2, PRNT, PRND, OR1A1, OR1E2, OR3A1, OR3A2, OR3A3, ASPA, SPATA22, OR1E1, OR3A4P, HASPIN, OR2T35,
ITGAE, PPP6R3, ENO3, INCA1, CAMTA2, SPAG7, KIF1C, SERTAD3, DHX33, RAP1GAP2, SLC23A2, RASSF2, FBL, NCKAP5, RABEP1, DLG2, OR1D4, TRPV3, TUBA3D, CLUH, PAFAH1B1, CYB5D2, ARRB2, PSMB6, PLD2,
GLTPD2, MED11, C17orf107, CHRNE, GP1BA, PFN1, RNF167, SLC25A11, DIAPH2, SERTAD1, HIPK4, PRX, PLD3, ANKFY1, P2RX5, P2RX5-TAX1BP3, EMC6, TAX1BP3, LGALS14, CLC, LEUTX, DYRK1B, METTL16, UBE2G1, SGSM2,
PELP1, SHPK, ATP2A3, MNT, TRPV1, MIR4794, ZZEF1, VMO1, ZMYND15, CXCL16, MINK1, SNORD91B, SNORD91A, TSR1, SRR, SMTNL2, C19orf47, MIR641, CCNP, TTC9B, ANKRD30BL, MIR663B, GAL, LGALS17A, P2RX1,
BCL11B, POTEF, KLRC2, CTNS, CACHD1, TM4SF5, LOC100129935, LGALS13, LGALS16, SUPT5H, TIMM50, DLL3, EID2B, EID2, SELENOV, MYBBP1A, GGT6, NCBP3, TESMIN, MAP3K10, ROR1, SLITRK3, CAMKK1, SPTBN4, FAM74A3,
SPATA31A3

Low copy number (967):
AFAP1, TSPEAR-AS2, KRTAP10-6, PDE9A, IGFBP7, KRTAP10-5, KRTAP10-4, KRTAP12-4, LRRC3-DT, KRTAP12-2, KRTAP12-3, KRTAP12-1, PCM1, DNER, KRTAP10-3, KRTAP10-2, KRTAP10-1, KRTAP10-9, FAM13C, ERG, POLI, RAB40B, KRTAP10-11, KRTAP10-10, KRTAP10-8,
SNORA37, CFAP410, LRRC3, AIRE, U2AF1, RRP1, NDUFV3, PDXK, CSTB, GATD3, PKNOX1, PWP2, RRP1B, PFKL, ICOSLG, LOC284837, TFF2, TMPRSS3, TFF1, RSPH1, LINC01547, AGPAT3, LOC642852, POFUT2, SNORA6,
SNORA62, RPSA, WDR48, CSRNP1, SLC25A38, XIRP1, GORASP1, CCR8, ACVR2B, ACVR2B-AS1, PICSAR, LINC00163, SSR4P1, GADL1, SUMO3, DSCAM, MBD2, MIR4741, RBBP8, LOC100129027, SLC22A13, OXSR1, RMC1, NPC1, ANKRD29,
RP1L1, CNTN4, MYO5B, PLAT, CRYAA, DNMT3L, TFF3, ZNF473CR, USH2A, CBS, ADGRL2, TCF7L1, TPSD1, COL18A1-AS2, TRAPPC10, TTC21A, CX3CR1, SLX9, UBE2G2, MCM3AP-AS1, SPATC1L, FTCD, COL6A1, LSS, DIP2A-IT1,
COL6A2, SKP1, MINAR2, MIR4460, MIR4633, ISOC1, CLIC6, APRG1, MYD88, PLCD1, MIR26A1, VILL, SBNO2, RIOK3, DSCR10, DSCR4, DSCR8, B3GALT5-AS1, BRWD1-AS1, SH3BGR, HMGN1, GET1, EXOG, LRRC28, RUFY3,
SIK1, PCBP3, PAPPA2, TLE2, UMODL1-AS1, WDR4, ITGB2, ITGB2-AS1, KRTAP10-7, SCN11A, SCN10A, OR2L13, SLC22A14, YBEY, MCM3AP, C21orf58, LYRM7, HINT1, MIR3936HG, MIR3936, SLC22A4, IL5, IL13, RAD50, PPP2CA,
TCF7, C5orf15, CBR1, SETD4, CHAF1B, CBR3, MORC3, ADAMTS19, SLC27A6, GRAMD2B, PHAX, SPMIP10, LINC01023, C5orf63, MARCHF3, PRRC1, CTXN3, FBN2, ALDH7A1, LINC00160, GOLGA4, LRRFIP2, LINC00114, ACAA1, DLEC1,
SLC12A2, S100B, HSPA4, GDF9, SOWAHA, ZCCHC10, UQCRQ, LEAP2, SHROOM1, IL4, SEPTIN8, CCNI2, KIF3A, MIR1289-2, TSLP, STARD4, EPB41L4A-AS2, EPB41L4A-AS1, SNORA13, NREP-AS1, NCF1C, NSUN5P1, CASTOR2, STAG3L1, TRIM73,
TRIM74, YWHAG, SSC4D, FMN1, TTC3, DSCR9, PIGP, SIM2, UPK3B, B3GALT5, IGSF5, BRWD1, LCA5L, GIN1, PSMG1, MACIR, PPIP5K2, PAM, ADARB1, SOAT1, NKD1, RCAN2, LINC00313, ZNF295-AS1, SLC37A1,
BABAM2, ZBTB21, VPS26C, IRF1, CARINH, PCNT, PDLIM4, P4HA2, IL3, SNCAIP-AS3, LOC100505841, LOX, SNCAIP, SRFBP1, VDAC1, LOC100289673, LMNB1, ASAP2, CHSY3, DYRK1A, ETS2, TRPM2, SLC12A2-DT, FTMT, AFF4,
POM121C, PMS2P3, SPDYE5, STYXL1, MDH2, POR, TMEM120A, SNORA14A, CCL24, CCL26, MIR4651, HSPB1, RHBDD2, SLC25A46, GTF2IRD2B, PMS2P5, STAG3L2, RCC1L, NREP, HIP1, RAPGEF6, CDC42SE2, SLC19A1, ZP3, MIR4760,
DSCAM-AS1, NUDT12, LINC00319, RBMS3, COL18A1-AS1, KRTAP10-12, GRID1, KCNJ6, CSF2, SLC22A5, ACSL6, CEP120, FAM170A, SNX2, ZNF474, PRDM6, CSNK1G3, TMED7, TMED7-TICAM2, TICAM2, FEM1C, SEMA6A, CDO1, ATG12, ARL14EPL,
LVRN, CCDC112, PGGT1B, AP3S1, TRIM36, MIR802, FRG2C, LINC00960, MIR1324, SHQ1, LINC00870, PCP4, GTF2I, LINC01426, NHSL1, GXYLT2, WDR36, TMEM232, CAMK4, KCNJ15, RIPPLY3, FNIP1, PLAC4, MIR3197, LINC00323,
BACE2, MX2, PRMT2, CHMP2B, POU1F1, MIR4795, MTARC2, SPACA5, SPACA5B, XYLB, DCP2, CAV2, CAV1, NFATC2, PPIC, LINC00992, DSCAM-IT1, CABLES1, HTR1F, C3orf38, ZNF654, CGGBP1, MAN2A1, NCF1, GTF2IRD2,
PRR16, LINC00111, RIPK4, TSSK1B, YTHDC2, FDPSP2, VGLL3, LOC100133286, ABCG1, TXNL1, NARS1, FECH, BOD1L2, ST8SIA3, ZNF608, SNX24, RAB9BP1, MEGF10, RCAN1, MIR597, MIR124-1HG, MIR124-1, EXOC4, MIR3591, MIR122,
RUNX1-IT1, PTTG1IP, PMAIP1, LOC100505549, EBLN2, CLDN23, MX1, GINS4, DTX2, LOC100505474, UBASH3A, MIR486-1, NKX6-3, DTWD2, HSD17B4, MIR3975, MIR187, C18ORF21, FER, GOLGA7, MIR5688, SLC35D4, KCNN2, KCNE1, MIR4273,
ZNF532, RYBP, PPP4R2, LMAN1, GRP, RAX, LINC00479, STARD4-AS1, GALNT1, LOC391322, GSTT1, PCDH15, EPB41L4A, AP3M2, PIK3C3, SLC39A6, ELP2, KC6, FSTL4, TPGS2, ATRNL1, MIR4318, HLCS, KCNQ3, OACYLP,
CPLX4, LINC00112, PRDM15, MIR5583-1, MIR5583-2, TNKS, UMODL1, LINC-ROR, FAM3B, ONECUT2, DOP1B, FRG1, EFNA5, SYT4, CADM2-AS2, SCN5A, PRAG1, MFHAS1, PSTPIP2, TGFBR2, TRAPPC8, RNF125, KIAA1328, RNF138, SLC14A1,
APC, ZNF236, ITGA9, DMXL1, PDZRN3, MIR4319, ATP8B1, SEC11C, HAUS1, EPG5, FBXL17, PRSS55, MEP1B, SLC66A2, TXNL4A, HSBP1L1, LMCD1-AS1, PJA2, ARK2N, GALR1, HDHD2, WBP11P1, COMMD10, SIGLEC15, STK11,
ATP5F1A, ACP1, RPL17, SNORD58B, MIR1539, SNORD58C, SNORD58A, ALPK2, RPL17-C18orf32, C18orf32, TAF4, ZNF24, ZNF271P, ZNF396, INO80C, GPAT4, SALL3, ACAA2, SCARNA17, KLHL14, ELOA3DP, ELOA3P, ELOA3BP, ELOA2, MIR4743,
IER3IP1, TMEM18, LINC01115, ALKAL2, MIR4744, MAPRE2, PLPP5, CHRNA6, THAP1, MIR4469, DTNA, HSP90AA4P, CDH19, RBFA, STAR, PARD6G-AS1, LSM1, BAG4, MIR548AV, INPP4B, LETM2, EIF4EBP1, TCIM, ASH2L, ZBTB7C,
CFHR1, DDHD2, SMAD7, DKK4, VDAC3, DYNAP, ADRB3, NOL4, SH3YL1, LIPG, MIR1322, MIR598, DIP2A, RNF170, POTEA, MIR5011, DSEL, REEP5, CCDC68, SRRM3, RAB27B, LINC00965, ADNP2, PDHA1, ARK2C,
MIR23C, MAP7D2, EIF1AX, SCARNA9L, RPS6KA3, SMIM19, FARP1, MOCOS, POMZP3, PHKA2-AS1, PHKA2, GOT1L1, LOC100133091, ZNF703, LOC728024, POLB, LOC100130964, FNTA, HGSNAT, ASXL3, NSD3, SOX7, ZNF397, ZSCAN30, HOOK3,
POMK, CHRNB3, PLPBP, ERLIN2, LOC729609, CNKSR2, KLHL34, PHEX-AS1, MBTPS2, YY2, SMPX, CBLL2, PARD6G, FANCB, MOSPD2, TXLNG, RBBP7, TMPRSS2, BEND2, SCML1, CDKL5, RS1, RAB11FIP1, BRF2, TACC1,
LINC01203, GEMIN8, ZRSR2, INE2, CA5B, LINC03042, C8orf74, NOTCH1, PIAS2, SRP19, SLC20A2, SERPINB2, ADGRA2, HMSD, MIR3186, MC4R, CBR3-AS1, TNFAIP8, SERPINB13, SERPINB12, BCLAF3, SMS, PHEX, FAM9C, SERPINB7,
VPS4B, KDSR, SMAD2, MBD1, CFAP53, CXXC1, SERPINB3, USP17L4, NFATC1, USP17L1, ATXN3L, GS1-600G8.3, S100G, MIR548AX, CDK16, UBA1, USP11, INE1, RBM10, NDUFB11, TRAPPC2, RAB9A, EGFL6, BMX, CA5BP1,
AP1S2, ZCCHC2, MIR4740, RUNX1, ATP9B, CCDC178, ST8SIA5, ZNF717, LOC400654, SERPINB4, FAAP100, TMSB4X, CDH20, MIR4320, RIT2, C18orf54, STARD6, SYAP1, CFP, ARAF, MIR4768, SNORA11C, SCML2, RAI2, PPEF1,
TCEANC, OFD1, GLRA2, CLTRN, ACE2, GRPR, SERPINB10, TMEM105, LINC00482, IDO1, RTTN, BAHCC1, FAM110C, TLR7, C2CD2, ZFP42, DYM, ADAM18, SERPINB5, FSCN2, ACTG1, MIR4529, MCC, JADE3, MIR222,
MIR221, RGN, LINC01545, ZNF182, SYN1, REPS2, ELK1, ZNF41, TIMP1, MIR4769, NHS, ZNF157, KATNAL2, SKA1, PIGA, VEGFD, ASB11, CHMP6, IKBKB, CDH7, BAIAP2-DT, ADAM2, TRIML2, HCCS, MSL3,
EIF4A3, PAGE3, PAGE5, PAGE2, VCF2, CBX4, ALAS2, CCDC40, NEIL2, MIR4739, ENPP7, PHLPP1, PINX1, ZNF674, ZNF674-AS1, RP2, CTPS2, UXT, UXT-AS1, CXXC1P1, MIR211, CLDN14, LOC339975, CNOT7, ZDHHC2,
FGF20, MIR924HG, LOC283710, PARD3B, KLF13, TRIML1, AMELX, SGSH, GAA, PAGE2B, PFKFB1, SNORA11, TRO, CARD14, CBX8, NSMCE3, SERPINB8, ANK1, LINC01242, OXLD1, CCDC137, PDE6G, TSPAN10, DEFB136, NPLOC4,
NDUFAF8, TEPSIN, MIR338, MIR3065, MIR1250, MIR657, LOC100289656, WHAMMP2, PPP2CB, UBXN8, RPRD1A, KCNU1, GSR, FAM66B, RBPMS-AS1, RELCH, MIR383, CHST7, GPM6B, MTMR10, CD226, FAN1, TMX3, VPS37A, MIR4730,
ENDOV, RNF152, TSPEAR, SLC26A11, MTRNR2L10, APEX2, MAGED2, ITIH6, CBX2, ARL16, C8orf48, CEP131, TEX15, PVALEF, RBPMS, CD99P1, CD99, LINC00102, KRABD4, ZNF81, ENTPD4, GATA4, ZNF705G, LOC100507156, NPTX1,
COL18A1, LONRF1, LOC100294362, GNL3L, CTDP1, SMIM18, RPGR, XPO7, NPM2, FGF17, DOK2, SFTPC, LGI3, REEP4, PDGFRL, PHYHIP, MIR320A, POLR3D, PIWIL2, SH3KBP1, R3HCC1, TNFRSF10A, TNFRSF10A-DT, LOC100505776, DHRSX,
ZBED1, FAM86DP, SLC9A7, NDP, ADGRG2, FUNDC1, LOC286059, PPP1R27, MCRIP1, P4HB, GCGR, SLC25A10, MRPL12, HGS, SORBS3, C8orf58, PDLIM2, GFRA2, TSR2, FGD1, BIN3-IT1, WNK3, OTC, SOCS6, NUDT18,
HR, DMTN, LZTS1-AS1, SLC38A10, CHMP7, TNFRSF10D, GTPBP6, PLCXD1, LINC00685, PPP2R3B, ASMT, AKAP17A, SLC25A6, CRLF2, P2RY8, IL3RA, ASMTL-AS1, CSF2RA, ASMTL, MIR3690, CTSB, PPP1R2C, DIPK2B, RHOBTB2, TNFRSF10B,
SETBP1, LOC254896, FAM9B, TNFRSF11A, ALYREF, ARHGDIA, ANAPC11, HERC2P10, FAM9A, FAM120C, CFHR3, LOC286114, TCF4, FHIP2B, ASB9, MAP3K15, FHOD3, PDCD6IPP2, GOLGA6L7, USP17L3, ARSH, XKR6, VCX3B, CXorf38, ATP6AP2,
MPC1L, MED14, NYX, MAOA, MAOB, VCX3A, TJP1, SIRT7, PYCR1, MAFG, MAFG-AS1, NPB, PCYT2, MYADML2, MID1IP1, NRBP2, PUF60, LINC02878, CCDC166, MIR4664, SACK1H, MAPK15, ZNF707, MIR4287, ESCO2,
BMP1, EGR3, LINC00305, GTF2E2, MSR1, PPP3CC, SHOX, ROBO1, ARSD, ARSL, PBK, LOC100288814, USP17L8, DDX3X, UNC5D, MIR4770, CTIF

Set: COLO680N
disease: carcinoma, squamous cell (Cell Line Ontology, CLO_0002573)
